GO term: serotonin receptor signaling pathway
Species: Canis lupus familiaris
Database: Gene Ontology annotations
Description: The series of molecular signals generated as a consequence of a serotonin receptor binding to one of its physiological ligands.
Identifier: GO:0007210
Synonyms: serotonin receptor signalling pathway
Parent terms: is a signal transduction; part of cellular response to dopamine
Child terms with annotated genes: adenylate cyclase-activating serotonin receptor signaling pathway (2); serotonin-gated cation-selective signaling pathway (6)
Aspect: biological process
Evidence codes: IBA biological aspect of ancestor; IEA electronic annotation; ISS sequence or structural similarity

Genes annotated directly (7):
- HTR1A (5-hydroxytryptamine receptor 1A): involved in, ISS
- HTR2A (5-hydroxytryptamine receptor 2A): involved in, IBA; IEA
- HTR2B (5-hydroxytryptamine receptor 2B): involved in, IBA; IEA
- HTR2C (5-hydroxytryptamine receptor 2C): involved in, IBA; IEA
- HTR3A (5-hydroxytryptamine receptor 3A): involved in, IEA
- HTR3B (5-hydroxytryptamine receptor 3B): involved in, IEA
- HTR3E: involved in, IEA

Further genes annotated to more specific terms (5):
ADCY6, HTR7, LOC478649, LOC488101, HTR3C
